H1-4K26 methyltransferase activity
Mus musculus, Gene Ontology annotations

Catalysis of the reaction: S-adenosyl-L-methionine + histone H1-4 L-lysine (position 26) = S-adenosyl-L-homocysteine + histone H1-4 N6-methyl-L-lysine (position 26).

Identifier: GO:0140189
Parent terms: is a histone H1 methyltransferase activity
Aspect: molecular function
Evidence codes: IEA electronic annotation; ISO sequence orthology

Genes annotated directly (1):
- Ehmt2 (euchromatic histone lysine N-methyltransferase 2): enables, IEA; ISO
